gga-miR-1552-5p
Gallus gallus, miRDB v6.0

Method: targets predicted by MirTarget, scored from 50 to 100; a score above 80 is most likely real

Predicted targets, score 80 to 90 (10):
QSER1 TLCD3A MB21D2 GRTP1 TXNDC11 SOCS5 PCNX1 RAB5A EPC1 HS3ST4

Predicted targets, score 90 to 100 (4):
- RFX7 (regulatory factor X7)
- TBC1D8 (TBC1 domain family member 8)
- UBL3 (ubiquitin like 3)
- ULK2 (unc-51 like autophagy activating kinase 2)

Transcript models since retired from RefSeq, score 80 or more (3):
- XM_015277561
- XM_015283388
- XM_415120
